axonal growth cone (GO:0044295)
Homo sapiens, miEAA, GO Annotations indirect mature

microRNAs (287):
hsa-let-7a-5p, hsa-let-7b-5p, hsa-let-7c-5p, hsa-miR-1-3p, hsa-miR-101-3p, hsa-miR-105-5p, hsa-miR-106b-5p, hsa-miR-10a-5p, hsa-miR-1184, hsa-miR-1205, hsa-miR-1226-3p, hsa-miR-1233-5p, hsa-miR-1238-5p, hsa-miR-124-3p, hsa-miR-1244, hsa-miR-1253, hsa-miR-1255b-2-3p, hsa-miR-1277-5p, hsa-miR-1278, hsa-miR-128-3p, hsa-miR-129-5p, hsa-miR-1302, hsa-miR-1323, hsa-miR-1343-5p, hsa-miR-139-5p,
hsa-miR-141-5p, hsa-miR-142-3p, hsa-miR-146a-5p, hsa-miR-148a-3p, hsa-miR-148b-3p, hsa-miR-149-5p, hsa-miR-152-3p, hsa-miR-15b-5p, hsa-miR-16-5p, hsa-miR-17-3p, hsa-miR-17-5p, hsa-miR-181d-5p, hsa-miR-183-5p, hsa-miR-185-3p, hsa-miR-185-5p, hsa-miR-186-5p, hsa-miR-18a-3p, hsa-miR-18a-5p, hsa-miR-1908-5p, hsa-miR-1909-3p, hsa-miR-190a-3p, hsa-miR-192-5p, hsa-miR-193b-3p, hsa-miR-194-3p, hsa-miR-197-3p,
hsa-miR-19a-3p, hsa-miR-19b-3p, hsa-miR-200c-5p, hsa-miR-204-5p, hsa-miR-21-3p, hsa-miR-21-5p, hsa-miR-2115-3p, hsa-miR-214-3p, hsa-miR-215-5p, hsa-miR-216b-3p, hsa-miR-218-5p, hsa-miR-219a-2-3p, hsa-miR-222-3p, hsa-miR-224-5p, hsa-miR-23a-3p, hsa-miR-2467-3p, hsa-miR-25-3p, hsa-miR-26b-5p, hsa-miR-27a-3p, hsa-miR-296-3p, hsa-miR-298, hsa-miR-30c-5p, hsa-miR-30e-5p, hsa-miR-3117-5p, hsa-miR-3125,
hsa-miR-3127-3p, hsa-miR-3133, hsa-miR-3144-5p, hsa-miR-3145-3p, hsa-miR-3158-5p, hsa-miR-3186-5p, hsa-miR-3191-3p, hsa-miR-3192-3p, hsa-miR-32-5p, hsa-miR-3202, hsa-miR-320a-3p, hsa-miR-324-3p, hsa-miR-328-3p, hsa-miR-329-3p, hsa-miR-331-3p, hsa-miR-335-5p, hsa-miR-34a-5p, hsa-miR-34c-5p, hsa-miR-3606-3p, hsa-miR-361-5p, hsa-miR-3619-5p, hsa-miR-362-3p, hsa-miR-362-5p, hsa-miR-3674, hsa-miR-3675-5p,
hsa-miR-3678-3p, hsa-miR-370-3p, hsa-miR-371a-5p, hsa-miR-374a-3p, hsa-miR-374a-5p, hsa-miR-374b-5p, hsa-miR-375-3p, hsa-miR-376a-3p, hsa-miR-378a-3p, hsa-miR-382-5p, hsa-miR-3915, hsa-miR-3916, hsa-miR-3924, hsa-miR-3928-3p, hsa-miR-3941, hsa-miR-3943, hsa-miR-421, hsa-miR-423-5p, hsa-miR-425-5p, hsa-miR-4257, hsa-miR-4274, hsa-miR-4283, hsa-miR-4298, hsa-miR-4300, hsa-miR-4476,
hsa-miR-4489, hsa-miR-4519, hsa-miR-4530, hsa-miR-455-3p, hsa-miR-4641, hsa-miR-4648, hsa-miR-4651, hsa-miR-4652-5p, hsa-miR-466, hsa-miR-4672, hsa-miR-4677-3p, hsa-miR-4679, hsa-miR-4688, hsa-miR-4696, hsa-miR-4703-3p, hsa-miR-4710, hsa-miR-4716-3p, hsa-miR-4719, hsa-miR-4723-5p, hsa-miR-4724-3p, hsa-miR-4724-5p, hsa-miR-4731-3p, hsa-miR-4732-5p, hsa-miR-4762-3p, hsa-miR-4767,
hsa-miR-4775, hsa-miR-4787-5p, hsa-miR-4789-3p, hsa-miR-4801, hsa-miR-484, hsa-miR-485-5p, hsa-miR-493-5p, hsa-miR-495-3p, hsa-miR-497-3p, hsa-miR-499b-5p, hsa-miR-5003-3p, hsa-miR-5003-5p, hsa-miR-500b-5p, hsa-miR-501-5p, hsa-miR-5011-5p, hsa-miR-503-3p, hsa-miR-505-5p, hsa-miR-5092, hsa-miR-513a-3p, hsa-miR-513b-5p, hsa-miR-513c-3p, hsa-miR-5197-5p, hsa-miR-544a, hsa-miR-548a-5p, hsa-miR-548ab,
hsa-miR-548ac, hsa-miR-548ad-5p, hsa-miR-548ae-5p, hsa-miR-548ak, hsa-miR-548am-5p, hsa-miR-548ap-5p, hsa-miR-548aq-5p, hsa-miR-548ar-5p, hsa-miR-548as-3p, hsa-miR-548as-5p, hsa-miR-548au-5p, hsa-miR-548av-5p, hsa-miR-548ay-5p, hsa-miR-548az-5p, hsa-miR-548b-5p, hsa-miR-548bb-3p, hsa-miR-548bb-5p, hsa-miR-548c-5p, hsa-miR-548d-3p, hsa-miR-548d-5p, hsa-miR-548e-5p, hsa-miR-548h-3p, hsa-miR-548h-5p, hsa-miR-548i, hsa-miR-548j-5p,
hsa-miR-548k, hsa-miR-548l, hsa-miR-548o-5p, hsa-miR-548t-5p, hsa-miR-548w, hsa-miR-548y, hsa-miR-548z, hsa-miR-550a-3p, hsa-miR-5571-5p, hsa-miR-5580-3p, hsa-miR-559, hsa-miR-5590-5p, hsa-miR-5591-5p, hsa-miR-5680, hsa-miR-5688, hsa-miR-5698, hsa-miR-582-5p, hsa-miR-590-3p, hsa-miR-600, hsa-miR-603, hsa-miR-608, hsa-miR-6090, hsa-miR-610, hsa-miR-615-3p, hsa-miR-626,
hsa-miR-634, hsa-miR-6499-3p, hsa-miR-6500-3p, hsa-miR-6510-5p, hsa-miR-656-3p, hsa-miR-663a, hsa-miR-6716-5p, hsa-miR-6722-3p, hsa-miR-6726-5p, hsa-miR-6738-3p, hsa-miR-6743-5p, hsa-miR-6750-5p, hsa-miR-6751-5p, hsa-miR-6752-5p, hsa-miR-6755-3p, hsa-miR-6756-3p, hsa-miR-6758-5p, hsa-miR-6771-3p, hsa-miR-6778-5p, hsa-miR-6787-5p, hsa-miR-6793-3p, hsa-miR-6794-5p, hsa-miR-6798-3p, hsa-miR-6798-5p, hsa-miR-6803-5p,
hsa-miR-6810-5p, hsa-miR-6820-5p, hsa-miR-6822-5p, hsa-miR-6826-3p, hsa-miR-6827-5p, hsa-miR-6832-5p, hsa-miR-6835-5p, hsa-miR-6842-5p, hsa-miR-6847-5p, hsa-miR-6856-5p, hsa-miR-6859-5p, hsa-miR-6870-5p, hsa-miR-6873-5p, hsa-miR-6876-3p, hsa-miR-6876-5p, hsa-miR-6884-5p, hsa-miR-6893-3p, hsa-miR-7-1-3p, hsa-miR-7-2-3p, hsa-miR-7110-5p, hsa-miR-7111-5p, hsa-miR-744-5p, hsa-miR-7515, hsa-miR-760, hsa-miR-761,
hsa-miR-769-5p, hsa-miR-7853-5p, hsa-miR-8054, hsa-miR-8485, hsa-miR-877-3p, hsa-miR-889-3p, hsa-miR-920, hsa-miR-92a-3p, hsa-miR-92b-3p, hsa-miR-93-3p, hsa-miR-939-5p, hsa-miR-99b-3p
